# fibroblast growth factor receptor signaling pathway involved in mammary gland specification (GO:0060595)

Organism: Mus musculus
Source: miEAA, GO Annotations indirect mature

microRNAs (10):
- mmu-miR-17-5p
- mmu-miR-185-5p
- mmu-miR-1943-5p
- mmu-miR-20a-5p
- mmu-miR-31-5p
- mmu-miR-338-3p
- mmu-miR-3473a
- mmu-miR-494-3p
- mmu-miR-758-3p
- mmu-miR-882
